Kinase: PSKH1 (protein serine kinase H1)
Species: Homo sapiens
Database: KEA3, STRING library
Content: functional partners from STRING

Associated proteins (536):
ARL9, PPEF2, SLC2A12, ARL15, RHOC, MYL7, NIM1K, RASL12, ARRDC4, EFCAB3, EPS15L1, RAP2B, GUCA1B, PPP6C, RPS6KB1, CDK6, ATP2A3, PRKACA, EFCAB9, RHOQ, FBXW7, RHOBTB3, RERG, RAB25, RASL11B,
STK26, MEGF8, CTDSPL, ACTN3, MYL5, PRDX2, ARF1, UNC119, SLC2A6, SLC2A10, GPN2, RAB4B, ATP2C2, RRAS2, TDRD5, PRDX1, TSSK2, PTK7, KLF7, MAPK4, ARL4A, CDK18, MAPK9, GALK1, CTDSP1,
HMCN2, RHEBL1, SYN1, CFL1, ODAD3, CC2D2A, BTBD1, RIT1, STK32C, PPP3CA, WDR86, MAPK13, MAPK14, YWHAG, MAPK1, RAB11B, ACTN1, RHOV, SBF2, SMPD1, CHP2, CDKL1, MAPK15, PPP3CC, NUAK2,
DRC8, PPP4C, DIRAS2, GAK, OCRL, CSNK2A3, CAMKK2, RAD50, ACCS, RRAS, ARL13B, CILK1, RAB12, CCDC3, TSTD2, SRF, RAP2C, PPP2CA, ATP2C1, AKT2, RAC1, CIT, GRIN1, CETN2, GUCA1C,
CETN3, FBXO16, PPP2CB, CRISPLD1, STK11, MUS81, MAPK7, CDK16, PRKX, SHFL, ZBTB7B, ARL17A, PNMA8B, PPEF1, SGK3, EEF1G, RHOB, RAB39A, TEKT2, ADAMTS17, FBXW10, NEK2, GLT8D2, CDK7, CIB4,
ZNF768, RERGL, CSNK1D, ARL5A, TESC, CALB2, ARL6, TTN, RASL11A, ARL11, KLF5, FBXW8, ARF4, CIROZ, YWHAZ, WEE2, PIM1, RAB42, TIMM50, PPP1CC, RASD2, HPCA, STK3, MAPK10, MYL3,
PRKACB, GUCA1A, SRC, RPS6KB2, ARL16, CDK5, TRRAP, BCAR3, GSK3B, SLC12A3, PLPP4, MYL6, CHEK2, MAP3K8, VSNL1, BTBD17, INPP5B, ARF6, UBE2C, SPOPL, ATP2A2, PRDX3, EFCAB6, RASD1, RHOBTB1,
EHBP1L1, ARL17B, CALM2, PCSK5, CETN1, PPP5D1P, RHEB, TRIM16L, ARL8A, TNNC1, MAPK12, RHOD, CSNK2A2, NCALD, KCNIP4, HECA, RAD54L, MAP2K6, GEM, MYL2, ARL4C, STK38L, SLC12A2, ARL14, MKNK2,
CDC25C, CTDSP2, PMS1, STX8, CABP5, CALML4, MAP2K5, AIF1L, LYPD8, RAP2A, CLTCL1, ACTN4, ARL1, RAC3, BICC1, MAPK6, TXNIP, LCAT, SGK2, CALML3, SNTA1, CDK2, PPP3CB, AURKC, TSSK3,
SLC12A4, MAP2K1, TRAF7, MRAS, RAP1A, SBF1, YWHAQ, TSSK1B, ARRDC2, RASL10A, SFN, RAC2, MAPK11, COPZ2, YWHAH, OCM2, TPM3, KIF7, RAB2B, RND1, ZFHX3, CALN1, CABP4, EHBP1, CDK4,
NEK6, STK4, MYL12A, HMGCR, ARF3, CHP1, KCNIP2, STK16, FZR1, PHKG2, CDK15, RIT2, ARL8B, ZNF628, CABP7, DNAJC27, RHOH, LRCH4, MAGI3, MYL1, HSF4, SPO11, ZBTB12, ATP2A1, SCGN,
IRAK4, HSFX1, CEP290, ABL1, RASL10B, PRDX4, CLXN, AQP8, MAPK3, MAP3K3, ARRDC5, ANKS6, EFCAB13, ATR, KCNIP1, MAPKAPK3, ARSJ, MLKL, HRH1, YWHAE, SPOP, CTDSPL2, KIFC3, EPS15, CDC6,
ECT2L, TDRD7, BUB1, TSSK4, ARL5B, ARF5, HPCAL4, ARL3, TRIB2, GOLGA2, MTMR2, MOS, TSSK6, VARS1, ATP2B1, CTDP1, YWHAB, RALA, MYL6B, CDC25B, EFCAB11, RHOA, CALM1, HSP90AA1, RAB11A,
DCTN5, ATAD2B, ABL2, TDRD1, HPCAL1, MYL9, LRGUK, PPP3R2, SGK1, PDIK1L, ATP13A1, NRAS, FBXW10B, SLC2A13, CABP1, RAB4A, UBLCP1, SBK1, CAT, CALB1, BTBD6, FBXW2, CDK1, PSME2, MYL12B,
TRIM23, DGKD, AKT1, SPATA21, ORC4, DYNC2H1, CFL2, SMARCA4, ERAS, MEF2A, HCK, STK24, MYL4, SND1, MYL11, NADK, RND3, ARRDC3, MAP2K7, RAD17, CDK17, AIF1, FANCG, PVALB, ARL4D,
PPP1CA, EFCAB8, ACTN2, STX10, RHOJ, ZNF865, GART, MAPK8, LRRN1, RHOBTB2, SMC3, CALML5, ACCSL, STK32A, CDKL4, RHOU, PPP5C, CDK12, CDKL2, REM1, DIRAS3, PRKAB1, CTDNEP1, IFT140, RNF17,
MEF2B, PPM1K, TAB1, TPM2, RAD51C, OSBPL7, CMPK1, PSMC3IP, PPP1CB, NEK7, RABL2A, ARRDC1, CLHC1, ULK3, TLK2, PIM2, STX6, HSFX2, KRT79, CDC25A, AURKA, OXSR1, PDP1, SYN2, DMC1,
STK25, DIRAS1, PRKAA1, PIM3, FCSK, KCNIP3, PKMYT1, CDK14, FUZ, RRAD, PDP2, CSNK2A1, PRKAA2, RAB2A, RAD54B, RFLNA, TDRD6, MAP2K2, BUB3, TBC1D32, NEK3, BTBD2, SMARCA2, TMEM67, CDK9,
OCM, USP32, HNF4G, DAW1, RHOT2, EFCAB7, MAP3K11, CAMKK1, RCVRN, ACVR2B, FRK, STK32B, MYH10, DSTN, RIPK3, RHOG, REM2, GALK2, NDUFA9, RHOF, RALB, CLTC, PSMB10, RAB39B, ARL10,
CALML6, NCS1, RAB14, MEF2C, BMX, RABL2B, HSP90AB1, CIB1, CIB2, LYN, RAP1B, PRKACG, TEN1-CDK3, PAK2, A1BG-AS1, CPLANE2, TPM4, SLC2A8, BTBD3, CDK10, AKT3, CDC42, SYN3, MAP2K3, ZCCHC24,
HORMAD2, FBXW9, FBXO24, PSMD3, WWOX, HORMAD1, CABP2, TRIP13, PPP3R1, HSF1, CDC7, ARL5C, KRAS, ACP5, CIB3, GAPDHS, HSF2, TNNC2, RHOT1, MEF2D, CALM3, RND2, TPM1, HRAS, RAD1,
TDRD15, RHBDL3, IFT74, VPS41, AURKB, SYNRG, CSK, AP1B1, CDK3, GAPDH, MYL10
